GIGYF1 (Homo sapiens): relations recorded in curated interaction databases

GIGYF1 interacts with AFDN (IntAct/BioGRID) [PMID 27173435]; AGAP1 (IntAct/BioGRID) [PMID 27173435]; AGO2 (BioGRID) [PMID 29395067]; AIRIM (IntAct/BioGRID) [PMID 32296183]; ANKRD10 (IntAct/BioGRID) [PMID 32296183]; ANKRD34A (IntAct/BioGRID) [PMID 27173435]; ANLN (BioGRID) [PMID 31586073]; ARMC7 (IntAct/BioGRID) [PMID 32296183]; ATG16L1 (BioGRID) [PMID 37689310]; ATN1 (IntAct/BioGRID/HPRD) [PMID 16713569]; BRPF3 (BioGRID) [PMID 31753913]; CAMSAP2 (IntAct/BioGRID) [PMID 27173435]; CBX8 (IntAct/BioGRID) [PMID 32296183]; CBY1 (IntAct/BioGRID) [PMID 27173435]; CCDC57 (IntAct/BioGRID) [PMID 32296183]; CDC25B (IntAct/BioGRID) [PMID 27173435]; CDC25C (IntAct/BioGRID) [PMID 27173435]; CDK16 (IntAct/BioGRID) [PMID 27173435]; CEP128 (IntAct/BioGRID) [PMID 26638075]; CEP135 (BioGRID) [PMID 34079125]; CEP250 (BioGRID) [PMID 23443559]; CEP85 (BioGRID) [PMID 29395067]; CGN (IntAct/BioGRID) [PMID 27173435]; CHEK1 (IntAct/BioGRID) [PMID 27173435]; CNOT2 (BioGRID) [PMID 29395067].
GIGYF1 interacts with CNOT9 (BioGRID) [PMID 20878056, 29395067]; CNTROB (IntAct/BioGRID) [PMID 26638075]; CPEB1 (IntAct/BioGRID) [PMID 35140242]; CPEB4 (BioGRID) [PMID 29395067]; CRACR2A (IntAct/BioGRID) [PMID 32296183]; CRTC2 (IntAct/BioGRID) [PMID 27173435]; CSNK1A1 (IntAct/BioGRID) [PMID 27173435]; CWC25 (IntAct/BioGRID) [PMID 27173435]; DACT3 (IntAct/BioGRID) [PMID 27173435]; DCLK1 (IntAct/BioGRID) [PMID 27173435]; DDX6 (IntAct/BioGRID) [PMID 29395067, 32296183, 33961781]; DENND1A (IntAct/BioGRID) [PMID 27173435]; DENND4A (IntAct/BioGRID) [PMID 27173435]; DENND4C (IntAct/BioGRID) [PMID 27173435]; DEPDC1B (IntAct/BioGRID) [PMID 27173435]; DNAJB1 (BioGRID) [PMID 35271311]; DNAJB4 (BioGRID) [PMID 35271311]; EDC3 (IntAct/BioGRID) [PMID 27173435]; EGLN3 (BioGRID) [PMID 26972000]; EIF3A (BioGRID) [PMID 33961781]; EIF3H (BioGRID) [PMID 33961781]; EIF4E (IntAct) [PMID 28698298]; EIF4E2 (IntAct/BioGRID) [PMID 22751931, 27173435, 28514442, 28698298, 30917308, 32296183 and 1 more]; EIF4ENIF1 (BioGRID) [PMID 29395067]; ELAVL1 (BioGRID) [PMID 19322201].
GIGYF1 interacts with ENKD1 (IntAct/BioGRID) [PMID 32296183]; ESR2 (IntAct) [PMID 21182203]; FAM110A (IntAct/BioGRID) [PMID 27173435]; FAM110B (IntAct/BioGRID) [PMID 27173435]; FAM120C (BioGRID) [PMID 29395067]; FAM124B (IntAct/BioGRID) [PMID 32296183]; FAM53C (IntAct/BioGRID) [PMID 27173435]; FEM1B (BioGRID) [PMID 33961781]; FUBP3 (BioGRID) [PMID 29395067]; GAB2 (IntAct/BioGRID) [PMID 27173435]; GARRE1 (BioGRID) [PMID 29395067]; GIGYF2 (IntAct/BioGRID) [PMID 27173435, 33961781]; GRB10 (BioGRID/HPRD) [PMID 12771153, 16037382, 20878056]; GRB14 (BioGRID) [PMID 16037382]; GRB7 (BioGRID) [PMID 16037382]; HDAC4 (IntAct/BioGRID) [PMID 27173435]; HDAC7 (IntAct/BioGRID) [PMID 27173435]; IGF1R (HPRD) [PMID 12771153]; INPP5E (IntAct/BioGRID) [PMID 27173435]; KAT5 (IntAct/BioGRID) [PMID 32296183]; KCTD3 (IntAct/BioGRID) [PMID 27173435]; KIF13B (IntAct/BioGRID) [PMID 27173435]; KIF1B (IntAct/BioGRID) [PMID 27173435]; KIF1C (IntAct/BioGRID) [PMID 27173435]; KIFC3 (IntAct/BioGRID) [PMID 32296183].
GIGYF1 interacts with KLHDC10 (BioGRID) [PMID 33961781]; KSR1 (IntAct/BioGRID) [PMID 27173435]; LARP1 (IntAct/BioGRID) [PMID 27173435]; LATS2 (BioGRID) [PMID 24255178]; LIMA1 (IntAct/BioGRID) [PMID 27173435]; LONP1 (BioGRID) [PMID 33961781]; LPIN3 (IntAct/BioGRID) [PMID 27173435]; LRFN1 (IntAct/BioGRID) [PMID 27173435]; LSM14A (BioGRID) [PMID 29395067]; LZTS2 (BioGRID) [PMID 29395067]; MAGI1 (IntAct/BioGRID) [PMID 27173435]; MAP3K21 (IntAct/BioGRID) [PMID 27173435]; MAPKAP1 (IntAct/BioGRID) [PMID 27173435]; MAST3 (IntAct/BioGRID) [PMID 27173435]; MCRS1 (IntAct/BioGRID) [PMID 32296183]; MELK (IntAct/BioGRID) [PMID 27173435]; MEX3B (BioGRID) [PMID 29395067]; MMADHC (BioGRID) [PMID 33961781]; MNS1 (IntAct/BioGRID) [PMID 32296183]; MOV10 (BioGRID) [PMID 29395067]; MTFR1L (IntAct/BioGRID) [PMID 27173435]; NADK (IntAct/BioGRID) [PMID 27173435]; NAV1 (IntAct/BioGRID) [PMID 27173435]; NEK6 (IntAct/BioGRID) [PMID 32296183]; NF1 (IntAct/BioGRID) [PMID 27173435].
GIGYF1 interacts with NFKBID (IntAct/BioGRID) [PMID 32296183]; NINL (IntAct/BioGRID) [PMID 26638075]; NUP35 (BioGRID) [PMID 32344865]; ODF2 (IntAct/BioGRID) [PMID 26638075]; OFD1 (IntAct/BioGRID) [PMID 26638075]; OSBPL6 (IntAct/BioGRID) [PMID 27173435]; PANK2 (IntAct/BioGRID) [PMID 27173435]; PATL1 (BioGRID) [PMID 29395067]; PHLDB2 (IntAct/BioGRID) [PMID 27173435]; PLEKHA5 (IntAct/BioGRID) [PMID 27173435]; PLEKHA7 (IntAct/BioGRID) [PMID 27173435]; PPM1H (IntAct/BioGRID) [PMID 27173435]; PRKAA2 (IntAct/BioGRID) [PMID 32296183]; PRNP (BioGRID) [PMID 36543142]; PRR35 (IntAct/BioGRID) [PMID 32296183]; PTPN13 (IntAct/BioGRID) [PMID 27173435]; PTPN14 (IntAct/BioGRID) [PMID 27173435]; RAB11FIP2 (IntAct/BioGRID) [PMID 27173435]; RALGPS2 (IntAct/BioGRID) [PMID 27173435]; RASAL2 (IntAct/BioGRID) [PMID 27173435]; RBM22 (IntAct/BioGRID) [PMID 32296183]; REEP3 (IntAct/BioGRID) [PMID 27173435]; RIGI (BioGRID) [PMID 32513696]; RNF113A (BioGRID) [PMID 35819319]; RNF214 (BioGRID) [PMID 29395067, 32296183].
GIGYF1 interacts with RNF43 (BioGRID) [PMID 34702444]; RPTOR (IntAct/BioGRID) [PMID 27173435]; RTKN (IntAct/BioGRID) [PMID 27173435]; SCAF8 (IntAct/BioGRID) [PMID 32296183]; SCNM1 (IntAct/BioGRID) [PMID 32296183]; SFN (IntAct/BioGRID) [PMID 36931259]; SH3BP4 (IntAct/BioGRID) [PMID 27173435]; SH3PXD2A (IntAct/BioGRID) [PMID 27173435]; SH3RF3 (IntAct/BioGRID) [PMID 27173435]; SIPA1L1 (IntAct/BioGRID) [PMID 27173435]; SMARCD1 (IntAct/BioGRID) [PMID 32296183]; SNRPA (IntAct/BioGRID) [PMID 32296183]; SNRPB (IntAct/BioGRID) [PMID 32296183]; SNRPC (IntAct/BioGRID) [PMID 32296183]; SNX27 (BioGRID) [PMID 34315543]; SPAG8 (IntAct/BioGRID) [PMID 32296183]; SRGAP2 (IntAct/BioGRID) [PMID 27173435]; SRSF12 (IntAct/BioGRID) [PMID 27173435]; STAC3 (IntAct/BioGRID) [PMID 32296183]; STARD13 (IntAct/BioGRID) [PMID 27173435]; SYDE1 (IntAct/BioGRID) [PMID 27173435]; SYNE3 (BioGRID) [PMID 34079125]; TANC2 (IntAct/BioGRID) [PMID 27173435]; TBC1D1 (IntAct/BioGRID) [PMID 27173435]; TBC1D25 (IntAct/BioGRID) [PMID 27173435].
GIGYF1 interacts with TCEA2 (IntAct/BioGRID) [PMID 32296183]; TESK2 (IntAct/BioGRID) [PMID 27173435]; TIAM1 (IntAct/BioGRID) [PMID 27173435]; TLE5 (IntAct/BioGRID) [PMID 32296183]; TNRC6A (BioGRID) [PMID 29395067]; TNRC6B (BioGRID) [PMID 29395067]; TNRC6C (BioGRID) [PMID 29395067]; TRIM37 (BioGRID) [PMID 32908313]; TRIM66 (BioGRID) [PMID 31753913]; TROAP (IntAct/BioGRID) [PMID 32296183]; TSHZ2 (IntAct/BioGRID) [PMID 32296183]; UBAP2L (BioGRID) [PMID 29395067]; USP21 (IntAct/BioGRID) [PMID 27173435]; WDR83 (IntAct/BioGRID) [PMID 28514442, 33961781]; XPO1 (BioGRID) [PMID 26673895]; YTHDF2 (BioGRID) [PMID 29395067]; YTHDF3 (BioGRID) [PMID 29395067]; YWHAB (IntAct/BioGRID) [PMID 24255178, 35271311]; YWHAE (BioGRID) [PMID 35271311]; YWHAG (IntAct/BioGRID) [PMID 28514442, 33961781, 35271311, 36931259]; YWHAH (IntAct/BioGRID) [PMID 28514442, 33961781, 35271311, 36931259]; YWHAQ (BioGRID) [PMID 23444366]; YWHAZ (BioGRID) [PMID 35271311]; ZBTB21 (IntAct/BioGRID) [PMID 27173435]; ZC3H7A (BioGRID) [PMID 29395067].
GIGYF1 interacts with ZFP36 (BioGRID) [PMID 29395067, 30917308]; ZNF598 (IntAct/BioGRID) [PMID 28685749, 30917308, 33053355, 33961781]; ZNF638 (IntAct/BioGRID) [PMID 27173435].
GIGYF1 is in a complex with DDX6 (IntAct) [PMID 14681455, 28698298, 33053355]; EIF4E2 (IntAct) [PMID 14681455, 28698298, 33053355]; ZNF598 (IntAct) [PMID 14681455, 28698298, 33053355].